Organism: Homo sapiens
Source: Harmonizome dataset GO Biological Process Annotations 2015
Set type: biological process

Genes (138):
AANAT ADCY1 ADIPOQ ADK AHCY AHR ATF4 ATF5 ATOH7 AVP BDNF BHLHE40 BHLHE41 BMAL1 BMAL2 BTBD9 BTRC CARTPT CAVIN3 CDK4 CIART CLOCK CPT1A CREB1 CREM
CRX CRY1 CRY2 CSNK1D CUL1 DBP DDC DDX5 DHX9 DRD2 DRD3 DRD4 DYRK1A EGFR EGR1 EGR3 ELOVL3 EP300 F7 FAS FBXL3 GFPT1 GSK3B HCRTR2 HDAC1
HDAC2 HDAC3 HEBP1 HNRNPD HNRNPU HOMER1 HS3ST2 HTR7 ID1 ID2 ID3 ID4 JUN JUND KCNH7 KDM5A KLF10 KLF9 KMT2A LEP LGR4 MAGED1 MC3R METTL3 MTA1
MTNR1A MYBBP1A NAGLU NAMPT NCOA2 NCOR1 NFIL3 NGF NGFR NOCT NONO NOS2 NPAS2 NR1D1 NRIP1 NTRK1 NTRK2 NTRK3 OGT PAX4 PER1 PER2 PER3 PML PPARA
PPARGC1A PPP1CA PPP1CB PPP1CC PRKG2 PRMT5 PROK2 PROKR2 PROX1 PTEN RAI1 RBM4 RBM4B RELB RORA RORC RPS27A SERPINE1 SETX SFTPC SIRT1 SIX3 SKP1 SLC6A4 SREBF1
STAR TH TIMELESS TNFRSF11A TOP1 TP53 TPH1 TPH2 TYMS UBA52 UBB UBC USP2

Set: circadian rhythm
The regular recurrence, in cycles of about 24 hours, of biological processes or activities, such as sensitivity to drugs and stimuli, hormone secretion, sleeping, and feeding. (Experimental Factor Ontology, EFO_0004354)
Link: http://amigo.geneontology.org/amigo/term/GO:0007623
